GO term: modification-dependent protein binding
Species: Sus scrofa
Database: Gene Ontology annotations
Description: Binding to a protein upon post-translation modification of the target protein.
Identifier: GO:0140030
Parent terms: is a protein binding
Child terms with annotated genes: polyubiquitin modification-dependent protein binding (48); phosphorylation-dependent protein binding (8); glycosylation-dependent protein binding (1); acetylation-dependent protein binding (2); methylation-dependent protein binding (2); ADP-D-ribose modification-dependent protein binding (6)
Aspect: molecular function
Evidence codes: IEA electronic annotation

Genes annotated directly (2):
- MLLT3 (MLLT3 super elongation complex subunit): enables, IEA
- YEATS2 (YEATS domain containing 2): enables, IEA

Further genes annotated to more specific terms (67):
ABRAXAS1, ABRAXAS2, AFG2B, AGL, ANK2, APLF, ASCC2, ATRIP, BABAM2, BAG6, BRCC3, BRD2, CGAS, CHD1L, DZIP3, EP300, EPS15, FAAP20, HDAC6, HTATSF1, I3LKS5, IKBKE, IKBKG, L3MBTL3, MINDY1,
MINDY2, NPLOC4, OPTN, OS9, OTUD7B, PARP2, PELI2, PHF20L1, PLCG2, PRPF8, PSMD4, PTPN6, RAD23A, RAD23B, RNF169, RNF31, SHARPIN, SOCS2, SOCS7, SPRTN, SQSTM1, TAB2, TAB3, TNIP2, TNIP3,
TOPBP1, UBL7, UBQLN1, UBQLN2, UBQLN3, UBQLN4, UBQLNL, UBXN1, UIMC1, VAV1, VCP, XRCC1, ZBTB1, ZFAND2B, ZFAND6, ZRANB1, ZRANB3
